# congenital sucrase-isomaltase deficiency

Organism: Homo sapiens
Source: DISEASES (Jensen lab), knowledge channel; confidence from 1 to 5

A carbohydrate metabolic disorder characterized by malabsorption of oligosaccharides and disaccharides that has material basis in homozygous or compound heterozygous mutation in SI on chromosome 3q26.1.

Genes annotated directly (1):
- SI (sucrase-isomaltase): confidence 5, MedlinePlus

Identifier: DOID:0111633
Synonyms: congenital sucrase-isomaltose malabsorption; congenital sucrose intolerance; congenital sucrose-isomaltase malabsorption; Congenital Sucrose-Isomaltose Malabsorption; CSID; disaccharide intolerance
Parent terms: is a autosomal recessive disease; is a physical disorder; is a carbohydrate metabolic disorder
